Organism: Mus musculus
Source: Alliance of Genome Resources disease annotations
Evidence codes: IEA electronic annotation

Associated genes (1):
- Btk (Bruton agammaglobulinemia tyrosine kinase): implicated via orthology, IEA based on BTK (Hsa)

Disease: isolated growth hormone deficiency type III
An isolated growth hormone deficiency characterized by dwarfism, variable occurence of hypogammaglobulinemia, and a generally good response to growth hormone therapy that has material basis in mutation in the BTK gene on chromosome Xq22.1.
Identifier: DOID:0060875
Synonyms: congenital IGHD type III; congenital isolated GH deficiency type III; congenital isolated growth hormone deficiency type III; Fleisher syndrome; Growth Hormone Deficiency with Hypogammaglobulinemia; Hypogammaglobulinemia and Isolated Growth Hormone Deficiency, X-Linked
Parent terms: is a isolated growth hormone deficiency; is a X-linked recessive disease; is a agammaglobulinemia
